microRNA set: GO0060315 negative regulation of ryanodine sensitive calcium release channel activity
Species: Homo sapiens
Database: miEAA, miRWalk GO mature

microRNAs (16):
hsa-miR-1-3p, hsa-miR-128-3p, hsa-miR-26b-5p, hsa-miR-215-5p, hsa-miR-320a-3p, hsa-miR-155-5p, hsa-miR-93-5p, hsa-miR-16-5p, hsa-miR-7-5p, hsa-miR-27b-3p, hsa-miR-17-5p, hsa-miR-106b-5p, hsa-miR-335-5p, hsa-miR-21-5p, hsa-miR-148b-3p, hsa-miR-192-5p
